# ZNF90 (zinc finger protein 90)

Organism: Homo sapiens
Source: ChEA3 tissue library, pancreas
Content: genes co-expressed with the factor in samples of this tissue

Co-expressed genes (300):
ATG10 CTC-260F20.3 DDTL RP11-864N7.2 RPL32P34 ATP5F1AP2 SERF1A ATP6V1C2 CTD-2550O8.5 RP11-558O12.1 FSCN3 CNTD1 RP11-208P4.1 FAM133DP DGCR6 AC018892.9 SPDYA ACYP2 RPL31P59 CCDC152 RPL17-C18orf32 RSPH9 ARMCX7P SMIM11 RP1-37E16.12
RPL12P37 LENG1 MCMDC2 CNBD2 ZSWIM7 PHKG1 NACA4P RP11-195F19.5 CATIP SMDT1 CYB5A PIGP RPL36A-HNRNPH2 FTLP4 RP11-941H19.1 LRRC75A RWDD1 RPL3P4 RPL10AP3 RP11-691N7.6 PTRHD1 ZBED11 RP11-722G7.1 MPLKIP LRRC69
CMC1 RP11-10D7.5 PCDH11Y TMEM191C GUSBP3 AL928654.7 MGC2752 PTCD1 LSMEM2 RPL12 RP11-346C16.1 UQCC2 DMAC1 POLR2J RP11-385J1.3 AL592183.1 HIGD2A DYNLT2B FDX2 RP3-393E18.1 RP11-193E15.4 MAP1LC3C CHCHD5 OR7E28P HYPK
TIMM13 LSM8 RP11-758I14.3 TOMM7 ALKBH7 SNX22 NBDY SPCS1 RP11-452N17.1 MTCP1 RP11-87C12.2 RP11-566K19.12 FTLP8 CTD-2302E22.1 NDUFB6 AP000568.2 LYRM9 AC016708.2 CTC-451P13.1 CIMIP2A RP11-170N16.1 DEMA1 MED15P9 FAM229B RPL12P39
IDNK RNASEK-C17orf49 SPACA9 SMIM20 SWSAP1 YBEY RP11-331G2.6 IAH1 NDUFC2-KCTD14 ATAD3C SHOX P2RX5-TAX1BP3 TRAPPC2B RPS28 LSM6 A1BG RP11-434D12.1 PIN4 ZNG1B RPL15 FMC1 CMB9-22P13.1 MRPS33 ANAPC11 COA5
HMGN3 NAP1L6P PIGBOS1 TRAPPC6A VMA22 ZNF706 BMS1P11 COA8 BOLA2 LRTOMT C19orf73 RNF7 TMEM18 SMIM19 TMEM223 ANKRD39 RP11-1099M24.7 RP11-221H10.2 COMMD6 LPAR4 NMRK1 SPINK2 RMND5B COX7A2L C7orf25
CIMIP6 UQCC6 CAMLG METTL5 RP11-217O12.1 BLOC1S1 RAB3A FUNDC1 NTAQ1 MRPL34 RPL15P21 CFHR1 DNAJC17 GCHFR RBX1 NUDCD2 LYRM4 RPLP1 AP2S1 AGBL5 TIMM9 DOCK8-AS1 RP11-44M6.3 RPL10P5 PTS
LIPT1 OCIAD2 GTPBP8 DCTN6 LSM7 ENY2 GSTA5 CFAP68 PEX39 WDR83 KIF9 GNG10 RP11-49K24.6 PSENEN ATOX1 NFU1 NDUFA2 CTD-2287O16.1 CEP15 TCEAL1 MRPL53 UQCC3 ZNF576 RIIAD1 HOPX
NDUFB9P3 ISCA2 MGMT MGST3 RPS14 RNASEH2C IFT22 RPL32 SYCE3 KGD4 ANAPC10 DLEC1 RPL21P39 MTHFS AK1 NDUFB5 PLGRKT NKAPL BOLA3 CCDC28B FABP5 SNHG32 MRLN SPRYD7 IHO1
ARL3 PACRG EIF5P2 NECAB1 CHCHD1 ARIH2OS TVP23C ETFBKMT HSD11B1L CTD-2207O23.10 TAS2R4 LRRC74BNL JOSD2 KRT222 ZNHIT3 RP11-477G18.1 KCNJ2 HDDC2 TTC32 TMEM220 AAMDC ANKRD19P HSCB RPL12P12 MRPL57
SRP19 ZNG1E CISD1 RPL12P19 ZNF830 MTFMT SLC25A52 SMIM1 RPP21 MDP1 MED10 EXOG MPC1 OCEL1 MIOX NUPR2 LRRD1 COX16 CCDC107 LSM1 RPSAP48 SHISAL2B SMIM26 FKBP7 MAFF
SCGB2A1 C2orf68 TCEAL7 UQCR10 RP11-402G3.4 RPS9 LCMT1 NPC2 NDUFAF3 NDUFS6 MRPL48 RP13-235E23.1 MCEE CTC-559E9.2 AC027612.6 POLR2F MICOS13 TMEM79 MTX2 ETFRF1 ZNF404 SRI NDUFC2 ST20 NDUFB10
